# Elba2 (Early boundary activity 2)

Organism: Drosophila melanogaster
Source: TransmiR v3, ChIP-seq

Level 1: binding at a predicted promoter (5):
- dme-mir-10404
- dme-mir-276a
- dme-mir-4951
- dme-mir-4978
- dme-mir-iab-4
